Organism: Homo sapiens
Source: Probes & Drugs

Targets (15):
- ACVR1 (activin A receptor type 1): inhibitor; biochemical pActivity 6.27
- ACVR2B (activin A receptor type 2B): inhibitor; biochemical pActivity 7.11
- BCR (BCR activator of RhoGEF and GTPase): inhibitor; biochemical pActivity 6.19
- FLT3 (fms related receptor tyrosine kinase 3): inhibitor; biochemical pActivity 5.84
- FLT4 (fms related receptor tyrosine kinase 4): inhibitor; biochemical pActivity 5.91
- FRK (fyn related Src family tyrosine kinase): inhibitor; biochemical pActivity 6.28
- FYN (FYN proto-oncogene, Src family tyrosine kinase): inhibitor; biochemical pActivity 5.96
- GAK (cyclin G associated kinase): inhibitor; biochemical pActivity 5.9
- IRAK3 (interleukin 1 receptor associated kinase 3): inhibitor; biochemical pActivity 6.05
- LCK (LCK proto-oncogene, Src family tyrosine kinase): biochemical pActivity 6.72
- PIP4K2C (phosphatidylinositol-5-phosphate 4-kinase type 2 gamma): inhibitor; biochemical pActivity 5.79
- RET (ret proto-oncogene): inhibitor; biochemical pActivity 6.24
- RIPK2 (receptor interacting serine/threonine kinase 2): inhibitor; biochemical pActivity 7.01
- STK11 (serine/threonine kinase 11): inhibitor; biochemical pActivity 5.61
- TGFBR2 (transforming growth factor beta receptor 2): inhibitor; biochemical pActivity 7.23

Compound: GW575808A
